Organism: Mus musculus
Source: miEAA, miRWalk GO mature

microRNAs (13):
mmu-let-7b-5p mmu-miR-106a-5p mmu-miR-106b-5p mmu-miR-142a-3p mmu-miR-149-5p mmu-miR-17-5p mmu-miR-20a-5p mmu-miR-223-3p mmu-miR-24-3p mmu-miR-301b-3p mmu-miR-34b-5p mmu-miR-425-5p mmu-miR-93-5p

microRNA set: GO0070102 interleukin 6 mediated signaling pathway
